Organism: Saccharomyces cerevisiae S288C
Source: Gene Ontology annotations
Aspect: biological process
Evidence codes: IMP mutant phenotype

Genes annotated directly (2):
- MER1 (Mer1p): involved in, IMP PMID:10983980
- NAM8 (Nam8p): involved in, IMP PMID:10983980

GO term: positive regulation of mRNA splicing, via spliceosome
Any process that activates or increases the rate or extent of mRNA splicing via a spliceosomal mechanism.
Identifier: GO:0048026
Synonyms: positive regulation of nuclear mRNA splicing, via spliceosome; up regulation of nuclear mRNA splicing, via spliceosome; up-regulation of nuclear mRNA splicing, via spliceosome; upregulation of nuclear mRNA splicing, via spliceosome
Parent terms: is a positive regulation of RNA splicing; is a regulation of mRNA splicing, via spliceosome; is a positive regulation of mRNA processing
Regulates: positively regulates mRNA splicing, via spliceosome
